GO0032393 mhc class i receptor activity
Homo sapiens, miEAA, miRWalk GO mature

microRNAs (17):
- hsa-let-7e-5p
- hsa-miR-124-3p
- hsa-miR-146a-5p
- hsa-miR-148a-3p
- hsa-miR-148b-3p
- hsa-miR-152-3p
- hsa-miR-183-5p
- hsa-miR-296-3p
- hsa-miR-335-5p
- hsa-miR-34a-5p
- hsa-miR-34c-5p
- hsa-miR-375-3p
- hsa-miR-423-3p
- hsa-miR-484
- hsa-miR-615-3p
- hsa-miR-9-5p
- hsa-miR-92a-3p
